Organism: Mus musculus
Source: RegNetwork

Targets (99):
- Zswim4 (zinc finger SWIM-type containing 4)
- Plac8 (placenta-specific 8)
- Arhgap21 (Rho GTPase activating protein 21)
- Tyrobp (TYRO protein tyrosine kinase binding protein)
- Krt12 (keratin 12)
- Arr3 (arrestin 3, retinal)
- Spock2 (sparc/osteonectin, cwcv and kazal-like domains proteoglycan 2)
- Ltb4r2 (leukotriene B4 receptor 2)
- Lcn10 (lipocalin 10)
- Rit2 (Ras-like without CAAX 2)
- Pitx2 (paired-like homeodomain transcription factor 2)
- Bcat2 (branched chain aminotransferase 2, mitochondrial)
- Selenon (selenoprotein N)
- Exoc3l2 (exocyst complex component 3-like 2)
- Egr3 (early growth response 3)
- Tek (TEK receptor tyrosine kinase)
- Wnt7a (WNT family member 7A)
- Mafb (MAF bZIP transcription factor B)
- Maneal (mannosidase, endo-alpha-like)
- Lypd1 (Ly6/Plaur domain containing 1)
- Tmem253 (transmembrane protein 253)
- Rtl1 (retrotransposon Gaglike 1)
- Mafg (Maf bZIP transcription factor G)
- Fjx1 (four jointed box 1)
- Gm5105 (predicted gene 5105)
- Rab5if (RAB5 interacting factor)
- Arhgef25 (Rho guanine nucleotide exchange factor 25)
- Spag1 (sperm associated antigen 1)
- Zc3h4 (zinc finger CCCH-type containing 4)
- Atxn7l3 (ataxin 7-like 3)
- Pex5 (peroxisomal biogenesis factor 5)
- Ruvbl1 (RuvB-like AAA ATPase 1)
- Ranbp3 (RAN binding protein 3)
- Ubtd1 (ubiquitin domain containing 1)
- Scp2d1 (SCP2 sterol-binding domain containing 1)
- Mxd4 (Max dimerization protein 4)
- Vamp2 (vesicle-associated membrane protein 2)
- Kcnq2 (potassium voltage-gated channel, subfamily Q, member 2)
- Atp2b2 (ATPase, Ca++ transporting, plasma membrane 2)
- Slc12a4 (solute carrier family 12, member 4)
- Adcy9 (adenylate cyclase 9)
- Qrich1 (glutamine-rich 1)
- Nudt13 (nudix hydrolase 13)
- Ylpm1 (YLP motif containing 1)
- Hoxc6 (homeobox C6)
- Ms4a3 (membrane-spanning 4-domains, subfamily A, member 3)
- Igsf9 (immunoglobulin superfamily, member 9)
- Tmie (transmembrane inner ear)
- 1700018B08Rik (RIKEN cDNA 1700018B08 gene)
- Def6 (differentially expressed in FDCP 6)
- Neurod2 (neurogenic differentiation 2)
- Snapc1 (small nuclear RNA activating complex, polypeptide 1)
- Kpna4 (karyopherin subunit alpha 4)
- Klhl14 (kelch-like 14)
- Cisd1 (CDGSH iron sulfur domain 1)
- Kmt5a (lysine methyltransferase 5A)
- Abhd6 (abhydrolase domain containing 6)
- Vps25 (vacuolar protein sorting 25)
- Tmem9b (TMEM9 domain family, member B)
- Fcgr1 (Fc receptor, IgG, high affinity I)
- Aox1 (aldehyde oxidase 1)
- Acvr2b (activin receptor IIB)
- Bcas3 (BCAS3 microtubule associated cell migration factor)
- Chp2 (calcineurin-like EF hand protein 2)
- B4galt2 (UDP-Gal:betaGlcNAc beta 1,4- galactosyltransferase, polypeptide 2)
- Mapk4 (mitogen-activated protein kinase 4)
- Hes7 (hes family bHLH transcription factor 7)
- Col15a1 (collagen, type XV, alpha 1)
- Klc2 (kinesin light chain 2)
- Adap2 (ArfGAP with dual PH domains 2)
- Evc (EvC ciliary complex subunit 1)
- Magi2 (membrane associated guanylate kinase, WW and PDZ domain containing 2)
- Septin7 (septin 7)
- Tmc5 (transmembrane channel-like gene family 5)
- Ibsp (integrin binding sialoprotein)
- Rgs7 (regulator of G protein signaling 7)
- Zfp518b (zinc finger protein 518B)
- Csrp1 (cysteine and glycine-rich protein 1)
- Tob2 (transducer of ERBB2, 2)
- Chrm1 (cholinergic receptor, muscarinic 1, CNS)
- Ccdc32 (coiled-coil domain containing 32)
- Efna4 (ephrin A4)
- Dvl2 (dishevelled segment polarity protein 2)
- Trim32 (tripartite motif-containing 32)
- Huwe1 (HECT, UBA and WWE domain containing 1)
- Mtss2 (MTSS I-BAR domain containing 2)
- Itga6 (integrin alpha 6)
- Rsbn1 (rosbin, round spermatid basic protein 1)
- Fastk (Fas-activated serine/threonine kinase)
- Bod1l (biorientation of chromosomes in cell division 1-like)
- Polr2g (polymerase (RNA) II (DNA directed) polypeptide G)
- Mrps10 (mitochondrial ribosomal protein S10)
- Ndel1 (nudE neurodevelopment protein 1 like 1)
- Bcl7b (B cell CLL/lymphoma 7B)
- Rwdd3 (RWD domain containing 3)
- Gprc5c (G protein-coupled receptor, family C, group 5, member C)
- Scn8a (sodium channel, voltage-gated, type VIII, alpha)
- Bcl6 (B cell leukemia/lymphoma 6)
- Lyg1 (lysozyme G-like 1)

Regulator: mmu-miR-127-3p
